Organism: Homo sapiens
Source: Enrichr library ClinVar 2025
Set type: genes associated with a disease
Resource: https://www.ncbi.nlm.nih.gov/clinvar/

Genes (9):
- HUWE1 (HECT, UBA and WWE domain containing E3 ubiquitin protein ligase 1)
- ZNF674 (zinc finger protein 674)
- ZNF41 (zinc finger protein 41)
- AFF2 (ALF transcription elongation factor 2)
- RLIM (ring finger protein, LIM domain interacting)
- BRWD3 (bromodomain and WD repeat domain containing 3)
- CLCN4 (Cl-/H+ antiporter 4)
- POF1B (POF1B actin binding protein)
- ZNF711 (ZFX family zinc finger ZNF711)

Gene set: NON-SYNDROMIC X-LINKED INTELLECTUAL DISABILITY
